Gene list: Diacylglycerol/phorbol-ester binding
Species: Homo sapiens
Database: Harmonizome dataset InterPro Predicted Protein Domain Annotations
Link: https://www.ebi.ac.uk/interpro/entry/IPR020454
Set type: protein domain
Association: protein-protein domain associations by sequence similarity to domain signatures
Measurement: association by computational motif search

Genes (21):
PRKCA, ARAF, BRAF, PRKCB, PRKCG, CDC42BPB, CHN1, RAF1, RASGRP1, CHN2, PRKCI, PRKCE, PRKCZ, PRKCH, PRKCQ, PRKD3, RASGRP3, PRKCD, PRKD1, PRKD2, RASGRP4
